Relations of Homo sapiens LTN1 in MSigDB transcription factor motif sets, through Pathway Commons

LTN1 has its expression controlled by ELK1; ESRRA.